Organism: Homo sapiens
Source: miEAA, TransmiR Transcription factors precursor

microRNAs (2):
hsa-mir-4485, hsa-mir-12136

microRNA set: MRE11
